# regulation of TOR signaling

Organism: Homo sapiens
Source: Harmonizome dataset GO Biological Process Annotations 2023
Set type: biological process
Association: gene-biological process associations from curated gene annotations
Measurement: association by literature curation

Any process that modulates the frequency, rate or extent of TOR signaling. (Gene Ontology, GO_0032006)

Genes (79):
- FNIP1 (folliculin interacting protein 1)
- RRAGC (Ras related GTP binding C)
- LAMTOR1 (late endosomal/lysosomal adaptor, MAPK and MTOR activator 1)
- TSSK2 (testis specific serine kinase 2)
- RICTOR (RPTOR independent companion of MTOR complex 2)
- DEPTOR (DEP domain containing MTOR interacting protein)
- ENDOG (endonuclease G)
- SMCR8 (SMCR8-C9orf72 complex subunit)
- LAMTOR4 (late endosomal/lysosomal adaptor, MAPK and MTOR activator 4)
- SEH1L (SEH1 like nucleoporin)
- GSK3A (glycogen synthase kinase 3 alpha)
- RHEBP1 (RHEB pseudogene 1)
- WDR24 (WD repeat domain 24)
- TTI1 (TELO2 interacting protein 1)
- TSSK6 (testis specific serine kinase 6)
- ARAF (A-Raf proto-oncogene, serine/threonine kinase)
- SEC13 (SEC13 homolog, nuclear pore and COPII component)
- HDAC3 (histone deacetylase 3)
- WDR59 (WD repeat domain 59)
- MIOS (meiosis regulator for oocyte development)
- MAPKAPK5 (MAPK activated protein kinase 5)
- RRAGD (Ras related GTP binding D)
- ROS1 (ROS proto-oncogene 1, receptor tyrosine kinase)
- RFFL (ring finger and FYVE like domain containing E3 ubiquitin protein ligase)
- GAS6 (growth arrest specific 6)
- TELO2 (telomere maintenance 2)
- GNA12 (G protein subunit alpha 12)
- SACK1D (scaffolding CK1 anchoring protein D)
- PKHD1 (PKHD1 ciliary IPT domain containing fibrocystin/polyductin)
- TSSK3 (testis specific serine kinase 3)
- PRKAA1 (protein kinase AMP-activated catalytic subunit alpha 1)
- UBR1 (ubiquitin protein ligase E3 component n-recognin 1)
- LAMTOR5 (late endosomal/lysosomal adaptor, MAPK and MTOR activator 5)
- TSC1 (TSC complex subunit 1)
- TBC1D7 (TBC1 domain family member 7)
- TSSK1B (testis specific serine kinase 1B)
- GOLPH3 (golgi phosphoprotein 3)
- SIRT1 (sirtuin 1)
- LEP (leptin)
- TMEM127 (transmembrane protein 127)
- PIK3CA (phosphatidylinositol-4,5-bisphosphate 3-kinase catalytic subunit alpha)
- NPRL2 (NPR2 like, GATOR1 complex subunit)
- PIH1D1 (PIH1 domain containing 1)
- PRKAA2 (protein kinase AMP-activated catalytic subunit alpha 2)
- TIPE1 (TNF alpha induced protein 8 like 1)
- SH3BP4 (SH3 domain binding protein 4)
- RPTOR (regulatory associated protein of MTOR complex 1)
- MLST8 (MTOR associated protein MLST8)
- GPAT3 (glycerol-3-phosphate acyltransferase 3)
- NPRL3 (NPR3 like, GATOR1 complex subunit)
- RRAGA (Ras related GTP binding A)
- C9orf72 (C9orf72-SMCR8 complex subunit)
- TBCK (TBC1 domain containing kinase)
- NUAK2 (NUAK family kinase 2)
- NUAK1 (NUAK family kinase 1)
- TREM2 (triggering receptor expressed on myeloid cells 2)
- DEPDC5 (DEP domain containing 5, GATOR1 subcomplex subunit)
- LARS1 (leucyl-tRNA synthetase 1)
- AKT1S1 (AKT1 substrate 1)
- ITFG2 (integrin alpha FG-GAP repeat containing 2)
- SLC38A9 (solute carrier family 38 member 9)
- LIN28A (lin-28 RNA binding posttranscriptional regulator A)
- EPM2A (EPM2A glucan phosphatase, laforin)
- FLCN (folliculin)
- RRAGB (Ras related GTP binding B)
- BMAL1 (basic helix-loop-helix ARNT like 1)
- PDCD6 (programmed cell death 6)
- UBR2 (ubiquitin protein ligase E3 component n-recognin 2)
- DDIT4 (DNA damage inducible transcript 4)
- GBA1 (glucosylceramidase beta 1)
- HTR6 (5-hydroxytryptamine receptor 6)
- RPS6KA1 (ribosomal protein S6 kinase A1)
- TSC2 (TSC complex subunit 2)
- DGKQ (diacylglycerol kinase theta)
- LAMTOR2 (late endosomal/lysosomal adaptor, MAPK and MTOR activator 2)
- FBXO9 (F-box protein 9)
- DYRK3 (dual specificity tyrosine phosphorylation regulated kinase 3)
- MINAR1 (membrane integral NOTCH2 associated receptor 1)
- LAMTOR3 (late endosomal/lysosomal adaptor, MAPK and MTOR activator 3)

Link: http://amigo.geneontology.org/amigo/term/GO_0032006
